MP_LONG_UPPER_INCISORS
Mus musculus, MSigDB 2026.2.Mm, Mammalian Phenotype Ontology

increased length or overgrowth of the upper set of long teeth that are the most anterior and prominent in the jaw

Exact source: MP:0030083

Members (6):
Antxr1 Ascl5 Foxn3 Lrp6 Nfic Npr2
